# ZBED3 (zinc finger BED-type containing 3)

Organism: Homo sapiens
Source: ChEA3 tissue library, adipose
Content: genes co-expressed with the factor in samples of this tissue

Co-expressed genes (300):
AOC3, DTX1, PDE8B, PRKACA, TCF7L1, MLXIPL, DCAF5, ADGRL1, HSPB6, CNTFR, PNPLA2, SOX13, TSPAN14, SYNPO, ITGA7, TFE3, RP11-644F5.10, RBPMS, SP2, PRELP, EPHX1, ATN1, GSE1, APBB1IP, CCDC92,
SYVN1, TOB2, RANBP10, SLC6A8, HSPB7, AQP7, RBPMS2, STXBP1, TYRO3, LIPE, ZCCHC24, TNS2, SLC25A35, WASF2, ADCY5, MYO1C, BCL6, EHD2, MT-ND5, ATF7, EEPD1, MRAS, TMEM198B, SYNM, VPS52,
RXRA, ANKRD40, FP325317.1, SH3KBP1, TRARG1, PPP1R3E, PDK2, PIK3C2B, HECTD3, SLC16A2, MAPT, MYH14, TESK1, FOXP4, INHBB, MT-ND4L, ARRB1, DAAM2, NDRG2, NFIC, PLEKHA7, ASPNAT, CYB5R3, ATP1A2, EFS,
IQSEC3, MGLL, CLCN6, STAT5A, NATD1, EPB41L1, POM121, SLC35A4, SLC25A23, SRRM2, YWHAG, RAB5B, RMND5B, ABCA3, PTPRF, CTIF, MAPRE3, MDC1, VASH1, FRMD4A, MCAM, TNIP1, RAI2, MT-ND2, KAZN,
YBX2, AP3S2, RBMS2, MAN2A2, CRTC3, TBC1D17, HDAC6, CAPNS1, MAP4, PPP1R13B, TSKU, RETSAT, YY1AP1, AKAP1, PHLDB1, GSK3A, PIGZ, ITFG2, RTN3, EFHD1, IQSEC1, AQP7P1, ANGPTL2, SH3RF2, ZBTB46,
POM121C, RERE, FAM222B, CAMTA2, BLCAP, SCN4A, KANK2, ANKS1A, NPIPB5, LAMB3, TRIM66, RP11-407P15.2, MT-ND4, MTATP6P1, SSBP3, GNAL, TPPP, DAB2IP, REPIN1, ATP6V0A1, TMEM143, CLIC6, UBE2V1, BAZ2A, TPP1,
MBD6, CSAD, NMUR1, CDH5, TCF7L2, DOCK6, CD34, ZNF385A, NRBP2, ACTMAP, ITPKB, NFIX, FXYD6, RP11-206L10.2, SLC29A1, FAM107A, KIF1C, EIF4ENIF1, WDTC1, CPM, RP11-274B21.2, IL17RE, SERPING1, RALGPS1, NUP214,
DGKZ, NUDT16, CDH23, NPR1, COQ8A, MT-CO2, ILRUN, MGAT3, SEC31B, APOD, LRIG1, PHKA2, HK2, CCDC69, ATAT1, FOXO1, PCDH1, ZBTB7B, CRTC2, NPIPB3, ARHGEF7, ZNF664, TNFSF12, TLE3, MT-CO1,
CSPG4, ADCY6, BCL2L2, ZNF438, CCNB3, CBFA2T3, GPT2, HNRNPUL1, ZMIZ2, ZNF362, FAXDC2, ITPK1, F8A1, SCAMP2, TMEM132C, PLA2G6, C22orf39, AKT2, CALCOCO1, ABLIM3, VEGFB, TLCD2, HGSNAT, HSPB8, DYNC2I1,
SCARB1, RPH3AL, EXOC3, GPR146, FBXW4, ATOSA, SCMH1, GPR4, NEIL1, ALDH5A1, SNN, MATCAP1, SLC24A3, ZNF592, CS, SMARCC2, RAB1B, STK40, PRRT4, DMTN, TMEM63A, DUSP8, FHIP2B, USHBP1, GSTM2,
LENG8, GDPD5, KCNIP2, ROBO4, RAB7A, GALNT16, CTDNEP1, SLC29A2, ABO, ZMIZ1, TECR, TAL1, STPG3, AR, CIDEC, ARHGEF40, LAIR1, MZF1, VPS39, RNPEPL1, ANO1, UCP2, CD38, TOM1L2, GAB2,
HIF3A, CPNE2, PROSER1, TMEM268, PHF2, TNK2, PALM, TPCN2, DGAT1, RP11-384K6.6, OGG1, SYNGR2, FNTB, VAPB, SEMA6A, TJP2, ESAM, FKBP5, WNT11, RP11-291L22.9, HOOK2, NCOA6, SLC5A6, DCAF8, KCNB1
